angiotensin maturation
Mus musculus, Gene Ontology annotations

The process leading to the attainment of the full functional capacity of angiotensin by conversion of angiotensinogen into mature angiotensin in the blood.

Identifier: GO:0002003
Parent terms: is a peptide hormone processing; part of regulation of angiotensin levels in blood
Aspect: biological process
Evidence codes: IBA biological aspect of ancestor; IDA direct assay; IEA electronic annotation; IGI genetic interaction; IMP mutant phenotype; ISO sequence orthology

Genes annotated directly (13):
- Ren2 (renin 2 tandem duplication of Ren1): acts upstream of or within, ISO | involved in, IBA; ISO
- Atp6ap2 (ATPase, H+ transporting, lysosomal accessory protein 2): involved in, IEA; ISO
- Ace2 (angiotensin converting enzyme 2): involved in, IDA PMID:18263657; IMP PMID:20357030; IGI with UniProtKB:Q9BYF1 PMID:23462816; IBA
- Lvrn (laeverin): involved in, IEA
- Anpep (alanyl aminopeptidase, membrane): involved in, IMP PMID:8876246; IBA; IEA
- Prep (prolyl endopeptidase): involved in, IMP PMID:27649628
- Prcp (prolylcarboxypeptidase (angiotensinase C)): involved in, IMP PMID:27649628
- Cpa3 (carboxypeptidase A3, mast cell): involved in, IMP PMID:15173164
- Ace3 (angiotensin I converting enzyme 3): involved in, IBA
- Ace (angiotensin I converting enzyme): involved in, IDA PMID:11303049; IMP PMID:14757757; IDA PMID:18158355; IDA PMID:27649628; 3 more
- Ren1 (renin 1 structural): acts upstream of or within, IMP PMID:10617578; ISO | involved in, IDA PMID:27649628; IDA PMID:6337154; IBA; ISO; 1 more
- Mme (membrane metallo endopeptidase): involved in, IGI with Ace2 PMID:27649628; IMP PMID:28559246; ISO PMID:15283675
- Enpep (glutamyl aminopeptidase): involved in, IMP PMID:16889841; IDA PMID:19228697; IBA; IEA
